Symmetrical progressive peripheral demyelination
Homo sapiens, Human Phenotype Ontology gene annotations

A symmetric and progressive loss of myelin from the internode regions along myelinated nerve fibers of the peripheral nervous system.

Identifier: HP:0006873
Parent terms: is a Symmetric peripheral demyelination

Genes with this phenotype in their diseases (1):
- GCDH (glutaryl-CoA dehydrogenase): glutaryl-CoA dehydrogenase deficiency (OMIM:231670)
